# RPL8

Organism: Homo sapiens
Source: miEAA, NPInter mature

microRNAs (27):
hsa-miR-10a-3p hsa-miR-10b-3p hsa-miR-1249-3p hsa-miR-1251-5p hsa-miR-1304-5p hsa-miR-1306-3p hsa-miR-130b-3p hsa-miR-138-2-3p hsa-miR-145-3p hsa-miR-147b-3p hsa-miR-181b-3p hsa-miR-193b-3p hsa-miR-216a-3p hsa-miR-29a-5p hsa-miR-29b-2-5p hsa-miR-338-3p hsa-miR-339-5p hsa-miR-4316 hsa-miR-450a-1-3p hsa-miR-455-3p hsa-miR-485-3p hsa-miR-489-3p hsa-miR-501-3p hsa-miR-502-5p hsa-miR-5195-3p
hsa-miR-670-5p hsa-miR-6884-5p
